Gene group: CAMK1 family (CAMK1)
Species: Homo sapiens
Database: HGNC gene groups
Identifier: HGNC group 3541
Parent terms: subgroup of CAMK kinase families

Members (5):
CAMK1 CAMK1D CAMK1G CAMK4 PNCK
